GO term: mitotic metaphase chromosome recapture
Species: Candida albicans SC5314
Database: Gene Ontology annotations
Description: A mechanism to recapture 'lost' chromosomes (chromosomes which have become detached from the spindle) during metaphase of mitotic chromosome segregation. Chromosomes with unattached kinetochores are migrated along (non polar) spindle microtubules to the mitotic spindle pole body by a combination of microtubule depolymerisation and 'kinetochore sliding' (migration of the chromosome along the microtubule). The chromosome subsequently migrates along the polar spindle microtubule to the metaphase plate.
Identifier: GO:1990942
Synonyms: kinetochore retrieval; metaphase chromosome retrieval to the spindle pole body; microtubule sliding involved in kinetochore retrieval; microtubule sliding involved in metaphase chromosome retrieval to the spindle pole body; microtubule sliding involved in sister kinetochore recapture; sister kinetochore recapture
Parent terms: is a chromosome localization; part of mitotic metaphase chromosome alignment
Aspect: biological process
Evidence codes: IEA electronic annotation

Genes annotated directly (1):
- KAR3 (Kar3p): acts upstream of or within, IEA
